Gene set: Rhinitis
Species: Homo sapiens
Database: Harmonizome dataset DISEASES Text-mining Gene-Disease Association Evidence Scores 2025
Description: A upper respiratory infectious disease which involves irritation and inflammation of the mucous membrane of the nose due to viruses, bacteria or irritants. The inflammation results in generation of excessive amounts of mucus leading to runny nose, as well as nasal congestion and post-nasal drip. (Human Disease Ontology, DOID_4483)
Set type: disease
Association: gene-disease associations from automated text-mining of biomedical literature
Measurement: association by text-mining

Genes (1113):
IL5 IL13 IL4 TSLP RNASE3 IL33 IFNG IL10 PDCL FLG CD4 GHITM HRH1 FLG2 CCL11 IL6 TNF IL17A IL1B PTGDR2 CYSLTR1 IL9 IL4R FOXP3 CXCL8
TGFB1 IL2 GATA3 CSF2 TAC1 CCL26 IL31 CCL17 COPS7A RNASE2 IL3 CCR3 TLR4 CD8A EPX PDC IL33R STAT6 IL1A IL5RA ALB CCL5 POSTN HRH4 ICAM1
TLR2 CRP CYSLTR2 FCER2 CRLF2 MUC5AC LTC4S IL22 ATP12A ATP4A CCL24 ALK ORMDL3 ACE2 SPINK5 KNG1 PFN3 CMA1 PFN4 FCER1A TBX21 TNFSF4 ALOX5 IL18 TRPV1
CCL2 MINDY3 ADAM33 SYK CD86 TMEM45A CCL22 TLR9 ACE SCGB1A1 ENPP3 MPO TRPA1 ITGAX FCGR3A EMSY FCGR3B PFN1 SIGLEC8 CXCL10 TLR3 IL25 TLR7 CAPN14 CD40
CD80 MYD88 VIP VCAM1 STAT3 IL7R GSDMB CCL3 NFKB1 IFNA1 IL7 CLC CD19 CDHR3 IL13RA1 PTGS2 LTF CPA3 GAPDH PXDNL PXDN MRGPRX2 OGA ADRB2 RENBP
CASP1 NGF CD63 LRRC32 ITGAM HRH2 IFNB1 OCLN INS LTA4H CST1 ACTB TLR1 CD40LG IL17RB MMP9 CPA4 KITLG HRH3 PRTN3 CLDN1 JUN IL17F MUC5B PTPRC
AKT1 PTGS1 ATP7A SCP2 TMPRSS2 PRG2 CLDN7 LEP NFKBIA TJP1 HDC IL18R1 ALOX5AP CCL20 AHR CCL4 DNAH5 ELANE KIT CXCL1 GPT TNFRSF4 FCGR2B IL15 TLR8
TLR6 IL31RA LYN ICOS CTLA4 LTB4R TRPM8 JAK1 NLRP3 CD69 LALBA STAT1 IVL ITGAE CD28 HLA-DQB1 CAMP NR3C1 PDE4A IL37 IL3RA DNAH11 LY96 CFTR PIK3CD
SELL STAT5B LIPN BPIFA1 ZPBP2 PTGDR HMOX1 STAT5A CCL13 IL1R1 JAK2 CHIA TLR5 FN1 PIK3CG LTB4R2 HLA-DRB1 CCR7 HPGDS NOS2 DNAI1 AOC1 CLCA1 CD1C PPARG
DEFB4A PIK3CB AMY1B NOD2 CD27 CXCR3 CCR6 CSF3 CD1D NELFCD ALOX15 CCRL2 CLEC7A LOC102723996 NOD1 PIK3CA MAF CHI3L1 FOS CD34 MAPK3 IL16 NCAM1 WDR36 POMC
CYP3A4 TACR1 SELE FOXJ1 OMP AREG IDO1 AMY2B CXCL9 IRF4 CHIT1 TLR10 CDH26 CCR5 CASP3 FIP1L1 AMY2A ARMCX2 DSG1 EGF DOCK8 KLK5 LTA TPSAB1 MTOR
S100A7 TNFSF13B IFNL1 ACKR2 IL32 CCL18 IL1RAP CDSN CXCR5 CCL7 CCL27 NPY OXGR1 CDH1 FCGR2A SMAD3 PPIG CD276 SERPINA1 CLEC16A KLK11 KLRB1 PTGDS CCR1 BDNF
TBXA2R IL2RA ICOSLG CD209 CXCL11 RORA TIMP1 TPT1 CD83 MS4A2 TMEM11 ANK1 EPRS1 SOCS3 RORC ARL6IP5 NPSR1 TCHH KIF3A PLA2G4A CXCR4 RSPH4A IL17RA EDN1 IRF3
OSM CCR8 CD1A GZMB GPX2 TRAF6 CCDC40 SRC GPX3 CCDC39 AGT IDO2 CTSG IL36R GSTM1 PDE5A CCNO GPX5 KLK7 JAK3 GPX6 BCL2 HMGB1 ITGB2 GPX7
TMEM232 CD1B CCR2 GPX8 LOX DEFB103A OVOL1 CXCR2 EHF HIF1A CD38 H2AC1 FCGR1A IK CD68 EGFR SOCS1 SERPING1 SERPINB2 CD274 HNMT A2M RSPH9 DPP4 SELP
RSPH1 ADIPOQ OXER1 SPP1 CD300A FYN DUSP1 RAG2 HP TYK2 NMU LRRC3C CD1E NFE2L2 CD44 IL6R CYP2D6 CALM3 PRF1 IL13RA2 IRAK1 BTK IL19 CALML5 IL24
FASLG IL12RB1 HLA-G HLA-DQA1 IL11 CD2 IFNA2 ERVW-1 NACA2 CALML6 SFTPD SPI1 ELP5 CX3CR1 CALML4 CALML3 FGF2 DEFB1 GSTP1 PHF11 CXCL2 HLA-DQA2 OSMR LGALS3 TGFB2
CCL1 F3 CTRB2 ARG1 KLRG1 GPR17 CRH C3 CTRB1 TNFRSF8 FURIN TAS2R38 RAG1 MCIDAS PTGER4 PIK3C3 CXCL12 NOS3 TFRC HDAC9 DNAAF3 PIGR CCL8 STAT4 HLA-B
DEXI IGF1 CST2 TP53 DRC2 CCR10 ERV3-1 CXCL13 NMUR1 CKM DNAH9 PTGER3 IL26 HRNR FFAR2 TNFSF11 ACKR4 ERVFRD-1 SMAD2 SLPI CKMT2 CKMT1B IFIH1 PTAFR CKB
IL1RN PRKACA C5AR1 IL2RB IKBKB NT5E DEFB4B PRKACG DNAI2 PRKACB TBL1X ALDH7A1 GSDMA DNALI1 IL12RB2 RETNLB PLA2G2A IL10RA CTNNB1 MRC1 SIRT1 MRPL4 PTGES IFNA17 MARVELD2
MX1 HDAC2 PYHIN1 ITGAL TNFRSF25 F2 CXCL5 DENND1B DNAAF1 THY1 REN ADSS2 IRAK4 SEPTIN8 IL36RN AICDA ANXA5 PGM3 HYDIN TIMD4 CXCR1 PLCG1 ENTPD1 FCER1G IRF1
RHOA IKZF3 MAOB TNFRSF18 BCL6 CCR9 CTSS SLC25A46 TNFSF15 ACHE TOR1A CREB1 CLEC6A TGM2 PCDH1 TRPV4 TNFAIP3 RELA APOE TRPV3 ITGA4 MUC4 JCHAIN GUSB IRF7
BCR STIM1 DERL1 TJP2 CD48 MMP2 TNFRSF1A HLA-A MAOA AQP5 AOC3 MAPK8 MBL2 ICAM3 FGF7 GPT2 PPBP IL23R SLFN12 PDE4D IFNA5 CISH IL21R GNLY TPO
AQP3 IFNA13 TGFA CARD11 RETN CD207 IL2RG ZNF341 SERPINB10 IFNA8 IL38 CLDN4 PDGFRA FFAR3 IFNA6 IKBKE CD5 CD300LF MUC2 IL1R2 DRC1 PLA2G10 IFNA10 IFNA14 IFNA21
ARG2 IFNA7 IFNA16 TBK1 HLA-DPB1 IFNA4 OXT GATA1 F11R FCAR ESR1 TCF3 CX3CL1 CSN3 IFNGR1 PF4 NR1I2 ZMYND10 MUC1 CCK SERPINE1 PPARA ZBTB10 CYP2C19 REL
CYP1A2 NRP1 CCL23 GC CSN1S1 KLK6 CD163 KLRK1 BACH2 IL17C ANKRD27 MYC BCL2L12 CCL19 TG VIPR2 HSPA4 ADAM17 MYH14 RAD50 PLG MS4A1 DUOX1 ARRB1 FUT2
PI3 TXN IFT57 SDC1 SLC26A5 LCN2 DRC4 GCG C3AR1 NTRK1 CYCS NFATC1 DHX58 CYP2C9 IFNL2 P2RX3 LAG3 ACTL9 XDH THBD CD9 SLC26A4 PLA2G2D GSDMD EDAR
TRPV2 TNFRSF13B CLDN23 GNAQ AGER PRDM1 VIPR1 CD200R1 PTGIR APP MAPK14 MIF RELB MAPK1 FAS FGF10 ANPEP IL9R LAMP1 UCHL1 FGF9 DNAAF5 SFTPA2 CYP1A1 S100A12
HAVCR2 CTRL MMP12 GYPA CLEC4C ELN CASP14 PLCG2 ODAM ACOT7 ITGA2 ORM1 CASP8 IL23A PGAP3 RIPK2 MMP3 PTGER1 CSF1 PRL PVALB NLRC4 CR2 EDARADD MMP1
FGF6 ARRB2 HBEGF C4A FGF5 MPPE1 BAX HHAT GPR135 BCL2L1 DUOX2 S100A8 CD3E HMGCR CARMIL2 FGF4 TIRAP FADS2 FGF22 MUC7 FGF16 FGF3 FGF17 NQO1 SERPINE2
FGF20 TACR2 CYBB FGF18 DNAH8 PIK3C2A SERPINB3 SEMA3A TNXB LPP FGF8 HCAR2 ENG GHRL GSR CHUK KLK15 NOS1 LOC102723407 DNAH1 HLA-C TRPM5 NLRP1 PECAM1 SPINK7
NOTCH1 ITGB1 CD36 SERPINB4 CASP9 HSP90AA1 STAT2 B2M GATA2 SPRR3 BPIFB2 LILRB4 SCGB3A2 PDCD1 IL17B FCGRT APOA1 MUC22 CADM1 NFATC2 TJP3 NEU1 PDCD1LG2 AP5B1 HTR2A
SCARB1 SEPTIN3 TSC22D3 HPRT1 CTSL BCHE IFNAR1 TNFSF8 KCNH2 SOCS5 DNAAF2 CEACAM8 LY75-CD302 DPP10 IL27 SIGIRR LY75 NKRF PTEN CCL21 XBP1 HDAC1 FPR2 MAPK11 GRP
ANO1 CLDN2 PLA2G7 MADCAM1 KLKB1 MMP7 TGM1 ID2 AIM2 PPP1R3A NCR2 CYP27B1 NFIL3 SCARB2 TNFAIP6 PCSK5 SLCO2B1 FRRS1 ITPR3 ANXA1 ADA EIF2AK2 RUNX3 MAPK13 TMEM79
HSP90AB1 INPP5D LAT CD81 BATF MED28 CARD9 CRHR1 TGFBR2 ORAI1 PPP1CA NPC2 CSN2 ORMDL1 HCK NME8 IKBKG TNFSF10 IL22RA1 RNF39 DSG3 KRT5 GSK3B TNFRSF1B PARP1
PRKCD TMEM37 TGFB3 TCF20 CD79A NCR1 ADORA3 GLCCI1 MAPK12 LPO LCK ADAM10 EIF2AK3 AIF1 CST4 PER2 SMAD7 KRT1 ICAM2 JAG1 S1PR2 BDKRB2 SEPTIN6 EGR1 LCN1
IL18RAP ERBB2 GRB2 PON1 P2RY2 ITPR1 CD24 MUC19 SPHK1 D2HGDH MYOM2 PTX3 TMC6 SH2D3C CCL25 LAP3 KRT10 AOAH RPTN LGALS9 GLB1 IKZF4 NPPB LCP2 ALOX12
OAS1 TAC3 TNFRSF13C RHO ETS1 P2RY12 MME SFRP5 BCL10 MGAM CD58 PLAT CXCL16 ZAP70 SAA1 KRT14 MAP2K1 KEAP1 TREM1 BECN1 CCND1 ASCL3 CLDN3 SPAG1 RHAG
MAVS LBP GPR65 LIF FCRL3 MALT1 CYP2R1 FPR1 APOB TXLNA CD33 KLK1 VWF SST GNA12 RSAD2 FUT4 RSPH3 CDC42 SLC6A4 FOXO1 H3C12 CDH17 SLCO6A1 HAS3
IRF8 ZFPM1 RTP1 OPRM1 PLCL1 F2RL1 NMB NDFIP1 NFKB2 CYP2B6 TGFBR1 PTPN22 CSTA TBXAS1 BGLAP SELPLG EZH2 ZSCAN31 H3-3B CYP3A5 CD55 BPI AIRE HLA-DPA1 IFNAR2
MOG COL17A1 ATG5 H3C13 PCNA LAT2 NR4A1 ITK HCRT LPCAT2 ABCB1 S100A1 SAA2 MMP13 H3-5 H3-4 TRAF3 IRAK2 SRGN TPRA1 CARD14 KCNN3 ADRA1A KDR CD70
DSC1 TPSB2 F13A1 NTF4 IL27RA DNAAF4 MEFV KLF4 BORA STK36 NTS POTEF PPARD DNMT1 ADORA2A HSPD1 PIK3R1 PTPN11 LGALS9C ADAD1 RETREG1 MCL1 G6PD UGT1A6 PTH
PPL KRT16 ACKR1 LGALS9B HTR1A FADS1 DHRS2 KCNA3 CYP2C18 HLA-DRB5 LRBA SLC2A4 NOTCH4 CTSA MBP TPSG1 CXCR6 HYI ESR2 ABCA1 CCR4 HSH2D HDAC3 RNASE7 OR10A3
NR1D1 MRGPRX1 FLT3LG IRAK3 CD46 LGALS14 INSR SPDEF C4B CCN2 HTR1B C1S FCRL5 SLAMF1 PPP1R14A ISG15 CMKLR1 TNFRSF10A EDNRA SERPINF2 TYR SDAD1 IPCEF1 SH2D3A TH
IL17D ASPG ORM2 CTSK BLNK PRKCA PLAU H6PD CES1 P2RX2 SCGB1C2 RAD51B IRF5
